# tRNA methylation

Organism: Xenopus tropicalis
Source: Gene Ontology annotations
Aspect: biological process
Evidence codes: IBA biological aspect of ancestor; IEA electronic annotation; ISS sequence or structural similarity

The posttranscriptional addition of methyl groups to specific residues in a tRNA molecule.

Genes annotated directly (4):
- mettl6 (methyltransferase 6, tRNA N3-cytidine): acts upstream of or within, IEA
- nsun2 (NOP2/Sun RNA methyltransferase 2): acts upstream of or within, ISS; IEA | involved in, IBA
- trmt6 (tRNA methyltransferase 6): acts upstream of or within, IEA
- trmt5 (tRNA methyltransferase 5): acts upstream of or within, IEA

Genes annotated directly: acts upstream of or within, IEA | involved in, IBA (6):
tarbp1, trmt61a, alkbh8, trmt61b, trmt44, trmt13

Genes annotated directly: involved in, IBA (10):
thumpd2, onecut2, mettl1-B, lcmt2, thumpd3, mettl1, wdr6, gtpbp3, trmt9b, tyw2

Further genes annotated to more specific terms (7):
dalrd3, ftsj1, LOC100492758, thada, trmt10a, trmt10b, wdr4

Identifier: GO:0030488
Parent terms: is a RNA methylation; is a tRNA modification
Child terms with annotated genes: tRNA nucleoside ribose methylation (3); tRNA N1-guanine methylation (3); mitochondrial tRNA methylation (1); tRNA (guanine-N7)-methylation (2); tRNA C3-cytosine methylation (1)
